enzyme regulator activity
Homo sapiens, miEAA, miRPathDB GO Molecular function mature

microRNAs (39):
hsa-let-7e-3p, hsa-miR-1343-5p, hsa-miR-135b-5p, hsa-miR-148a-3p, hsa-miR-17-5p, hsa-miR-181a-5p, hsa-miR-182-5p, hsa-miR-1909-3p, hsa-miR-190a-3p, hsa-miR-19a-3p, hsa-miR-200b-3p, hsa-miR-200c-3p, hsa-miR-203a-3p, hsa-miR-21-5p, hsa-miR-214-3p, hsa-miR-222-3p, hsa-miR-30c-5p, hsa-miR-31-5p, hsa-miR-34a-5p, hsa-miR-34c-5p, hsa-miR-363-5p, hsa-miR-4278, hsa-miR-429, hsa-miR-4290, hsa-miR-449a,
hsa-miR-451a, hsa-miR-494-3p, hsa-miR-5011-5p, hsa-miR-503-5p, hsa-miR-518c-3p, hsa-miR-598-3p, hsa-miR-6722-3p, hsa-miR-6745, hsa-miR-6765-5p, hsa-miR-6805-5p, hsa-miR-92a-3p, hsa-miR-93-3p, hsa-miR-939-5p, hsa-miR-96-5p
